# negative regulation of response to oxidative stress

Organism: Canis lupus familiaris
Source: Gene Ontology annotations
Aspect: biological process
Evidence codes: IEA electronic annotation

Any process that stops, prevents or reduces the frequency, rate or extent of response to oxidative stress.

Genes annotated directly (3):
- GGT7 (gamma-glutamyltransferase 7): involved in, IEA
- KEAP1 (kelch like ECH associated protein 1): involved in, IEA
- USP25 (ubiquitin specific peptidase 25): involved in, IEA

Identifier: GO:1902883
Synonyms: down regulation of response to oxidative stress; down-regulation of response to oxidative stress; downregulation of response to oxidative stress
Parent terms: is a negative regulation of response to stimulus; is a regulation of response to oxidative stress
Regulates: negatively regulates response to oxidative stress
